Gene set: Regulation of actin dynamics for phagocytic cup formation
Species: Homo sapiens
Database: Harmonizome dataset Reactome Pathways
Link: http://www.reactome.org/PathwayBrowser/#/R-HSA-2029482
Set type: pathway
Association: protein-pathway associations from curated pathways
Measurement: association by literature curation

Genes (92):
ABI1, ABI2, ABL1, ACTB, ACTG1, ACTR2, ACTR3, ARPC1A, ARPC2, ARPC3, ARPC4, ARPC5, BAIAP2, BRK1, BTK, CD247, CD3G, CDC42, CFL1, CRK, CYFIP2, DOCK1, ELMO1, ELMO2, FCGR1A,
FCGR2A, FCGR3A, GRB2, HSP90AA1, HSP90AB1, IGHG1, IGHG2, IGHG3, IGHG4, IGHV7-81, IGKC, IGKV1-5, IGKV4-1, IGLC1, IGLC2, IGLC3, IGLC6, IGLC7, IGLV1-36, IGLV1-40, IGLV1-44, IGLV10-54, IGLV11-55, IGLV2-11, IGLV2-18,
IGLV2-23, IGLV2-33, IGLV3-12, IGLV3-16, IGLV3-22, IGLV3-25, IGLV3-27, IGLV4-3, IGLV4-60, IGLV4-69, IGLV5-37, IGLV5-45, IGLV7-43, IGLV7-46, IGLV8-61, LIMK1, MAPK1, MAPK3, MYH2, MYH9, MYO10, MYO1C, MYO5A, MYO9B, NCK1,
NCKAP1, NCKIPSD, PAK1, PTK2, RAC1, SYK, VAV1, VAV2, VAV3, WAS, WASF1, WASF2, WASF3, WASL, WIPF1, WIPF2, WIPF3
